# positive regulation of xenophagy (GO:1904417)

Organism: Homo sapiens
Source: miEAA, GO Annotations indirect mature

microRNAs (43):
- hsa-miR-122-5p
- hsa-miR-1237-3p
- hsa-miR-1248
- hsa-miR-1260a
- hsa-miR-1260b
- hsa-miR-1307-3p
- hsa-miR-143-5p
- hsa-miR-17-3p
- hsa-miR-17-5p
- hsa-miR-188-3p
- hsa-miR-1976
- hsa-miR-215-3p
- hsa-miR-2276-5p
- hsa-miR-3135b
- hsa-miR-3156-3p
- hsa-miR-335-5p
- hsa-miR-3652
- hsa-miR-3667-3p
- hsa-miR-370-3p
- hsa-miR-4279
- hsa-miR-4287
- hsa-miR-4290
- hsa-miR-4430
- hsa-miR-4638-5p
- hsa-miR-4667-3p
- hsa-miR-4685-3p
- hsa-miR-4755-3p
- hsa-miR-500b-3p
- hsa-miR-504-3p
- hsa-miR-5088-3p
- hsa-miR-5698
- hsa-miR-6499-3p
- hsa-miR-660-3p
- hsa-miR-6734-3p
- hsa-miR-6741-3p
- hsa-miR-6773-3p
- hsa-miR-6810-3p
- hsa-miR-6868-3p
- hsa-miR-6879-3p
- hsa-miR-6893-3p
- hsa-miR-7106-3p
- hsa-miR-9-5p
- hsa-miR-92a-3p
